Organism: Homo sapiens
Source: miEAA, miRBase Seed family mature

microRNAs (1):
hsa-miR-629-3p

microRNA set: UUCUCCC
